Organism: Candida tropicalis MYA-3404
Source: Gene Ontology annotations
Aspect: molecular function
Evidence codes: IEA electronic annotation

Genes annotated directly (2):
- TOM40 (Tom40p): enables, IEA
- POR1 (porin): enables, IEA

Further genes annotated to more specific terms (3):
- CTRG_02313 (uncharacterized protein)
- CTRG_02741 (uncharacterized protein)
- GEF2 (Gef2p)

GO term: voltage-gated monoatomic anion channel activity
Enables the transmembrane transfer of an anion by a voltage-gated channel. An anion is a negatively charged ion. A voltage-gated channel is a channel whose open state is dependent on the voltage across the membrane in which it is embedded.
Identifier: GO:0008308
Parent terms: is a voltage-gated monoatomic ion channel activity; is a monoatomic anion channel activity
Child terms with annotated genes: voltage-gated chloride channel activity (3)
